# Erysipelas

Organism: Homo sapiens
Source: Enrichr library Rare Diseases AutoRIF ARCHS4 Predictions
Set type: genes associated with a disease
Resource: https://amp.pharm.mssm.edu/geneshot/

Genes (200):
CD163, C8A, MMP19, LACTB, SOCS3, AGXT, KMO, SLAMF7, RAB7B, ICAM1, MMP9, STXBP2, GRINA, HCK, ORM1, MGAT1, F9, NPL, TLR2, AQP9, ACSL1, FCGRT, METRNL, OASL, SLC22A1,
RXRA, RELB, AMPD3, CASP5, LCP2, CSF1R, CYP2C8, CHMP4B, C5AR1, DHX58, SLC43A2, LAMP1, THEMIS2, SIRPA, TMBIM1, CTSS, TNFRSF14, ADORA2A, FURIN, LILRB1, ARHGEF11, SPHK1, PIM3, CYP2C9, AOAH,
STAT5A, MVP, NFKB1, GRN, CXCL16, NFKB2, MAPKAPK2, MYO9B, GAA, EMILIN2, NFKBIE, ITIH4, PLAUR, IFI30, RNF19B, GRAMD1A, ARAP1, STAT6, C2, GPR84, LILRB2, XXBAC-BPG116M5.17, ZC3H12A, ARG1, CTSB,
MOB3C, RP5-966M1.6, FOLR2, IRAK2, SLC2A6, NUCB1, CCL3L3, TNFAIP2, LAPTM5, CCL3, ABCD1, PLEKHO1, ACOD1, PIK3AP1, PIK3R5, CD4, DRAM1, GPR132, CEBPB, FTL, TNF, C8B, CCRL2, SIGLEC9, PSAP,
C3AR1, RHOG, MAN2B1, PFKFB3, CREG1, MSC, ITIH1, CD40, LILRB5, NIPAL4, LAP3, NINJ1, STK40, AFM, APOC1, ITGAX, LITAF, FOSL2, BCL3, TPP1, TRIM25, IL15RA, C1QA, NCF2, CCR5,
IL10RA, C1QC, STAB1, IRF5, STX11, IER3, CFB, TBXAS1, PILRA, IL1RN, SLC15A3, EHD1, CXCL3, CCR1, TMEM127, OSCAR, CYP27A1, CD68, PTGS2, PRKCD, OGFR, TCIRG1, PLEKHM2, IFNGR2, VSIG4,
TRAF1, SQOR, GBP2, LYN, TNFRSF1B, ARHGEF10L, PARP12, CD274, EFHD2, SDS, ADGRE2, SRC, PLEKHO2, TNIP1, SPSB1, MBL2, TAP1, TYMP, FCER1G, CD14, UNC93B1, RASSF4, ACSM5, CTSZ, PLG,
PARP10, MAT1A, LRG1, LGALS9, SLC66A2, TYROBP, LILRB3, MAP2K3, ELL, HELZ2, SLCO2B1, SIGLEC1, TICAM1, MX2, TOM1, SBNO2, EHBP1L1, C9, AP5B1, LILRB4, SPI1, IL27, SOD2, APOBR, FLVCR2
